# retinol binding

Organism: Homo sapiens
Source: Harmonizome dataset GO Molecular Function Annotations 2023
Set type: molecular function
Association: gene-molecular function associations from curated gene annotations
Measurement: association by literature curation

Interacting selectively and non-covalently with retinol, vitamin A1, 2,6,6-trimethyl-1-(9'-hydroxy-3',7'-dimethylnona-1',3',5',7'-tetraenyl)cyclohex-1-ene, one of the three components that makes up vitamin A. Retinol is an intermediate in the vision cycle and it also plays a role in growth and differentiation. (Gene Ontology, GO_0019841)

Genes (7):
ARID4A ADH7 E2F1 CYP2W1 POLR2D ADH4 CYP27C1

Link: http://amigo.geneontology.org/amigo/term/GO:0019841
